# brain-derived neurotrophic factor receptor signaling pathway

Organism: Mus musculus
Source: Gene Ontology annotations
Aspect: biological process
Evidence codes: IDA direct assay; IEA electronic annotation; IMP mutant phenotype; ISO sequence orthology; ISS sequence or structural similarity

The series of molecular signals generated as a consequence of a brain-derived neurotrophic factor receptor binding to one of its physiological ligands.

Genes annotated directly (9):
- Atp1a3 (ATPase, Na+/K+ transporting, alpha 3 polypeptide): acts upstream of or within, IMP PMID:24342563
- Caps2 (calcyphosphine 2): acts upstream of or within, IMP PMID:19238500
- Mdga2 (MAM domain containing glycosylphosphatidylinositol anchor 2): acts upstream of or within, IMP PMID:40168357
- Nfatc4 (nuclear factor of activated T cells, cytoplasmic, calcineurin dependent 4): involved in, IMP PMID:22586092
- Ntrk2 (neurotrophic tyrosine kinase, receptor, type 2): involved in, IDA PMID:16801538; IMP PMID:14603320; ISO; IEA
- Rapgef2 (Rap guanine nucleotide exchange factor (GEF) 2): involved in, ISS; ISO
- Slc9a6 (solute carrier family 9 (sodium/hydrogen exchanger), member 6): acts upstream of or within, IMP PMID:24035762
- Tiam1 (T cell lymphoma invasion and metastasis 1): involved in, IDA PMID:16801538
- Vps13a (vacuolar protein sorting 13A): acts upstream of or within, IMP PMID:37714309

Identifier: GO:0031547
Synonyms: BDNF receptor signaling pathway; BDNF signalling pathway; brain-derived neurotrophic factor receptor signalling pathway
Parent terms: is a cell surface receptor protein tyrosine kinase signaling pathway
